Gene list: TG(18:1(11Z)/22:5(7Z,10Z,13Z,16Z,19Z)/22:1(13Z))
Species: Homo sapiens
Database: Harmonizome dataset HMDB Metabolites of Enzymes
Link: http://www.hmdb.ca/metabolites/HMDB49643
Set type: metabolite
Association: protein-metabolite associations by manual literature curation
Measurement: association by literature curation

Genes (34):
- PNLIPRP1 (pancreatic lipase related protein 1)
- APOA5 (apolipoprotein A5)
- MOGAT1 (monoacylglycerol O-acyltransferase 1)
- APOC3 (apolipoprotein C3)
- MGLL (monoglyceride lipase)
- PNLIPRP2 (pancreatic lipase related protein 2 (gene/pseudogene))
- APOA1 (apolipoprotein A1)
- LIPE (lipase E, hormone sensitive type)
- CES1 (carboxylesterase 1)
- PNLIP (pancreatic lipase)
- P4HB (prolyl 4-hydroxylase subunit beta)
- SLC27A1 (solute carrier family 27 member 1)
- PNPLA4 (patatin like domain 4, phospholipase and triacylglycerol lipase)
- APOB (apolipoprotein B)
- APOA4 (apolipoprotein A4)
- MOGAT2 (monoacylglycerol O-acyltransferase 2)
- DGAT1 (diacylglycerol O-acyltransferase 1)
- PNPLA3 (patatin like domain 3, 1-acylglycerol-3-phosphate O-acyltransferase)
- DGAT2 (diacylglycerol O-acyltransferase 2)
- LIPG (lipase G, endothelial type)
- LIPF (lipase F, gastric type)
- MTTP (microsomal triglyceride transfer protein)
- APOE (apolipoprotein E)
- CEL (carboxyl ester lipase)
- LIPC (lipase C, hepatic type)
- LPL (lipoprotein lipase)
- CD36 (CD36 molecule (CD36 blood group))
- CPT1B (carnitine palmitoyltransferase 1B)
- CPT2 (carnitine palmitoyltransferase 2)
- CPT1A (carnitine palmitoyltransferase 1A)
- MOGAT3 (monoacylglycerol O-acyltransferase 3)
- CETP (cholesteryl ester transfer protein)
- PLB1 (phospholipase B1)
- LIPA (lipase A, lysosomal acid type)
